Organism: Homo sapiens
Source: Harmonizome dataset DGIdb Drug Targets 2026
Set type: drug
Association: protein-drug associations by data aggregation and curation
Measurement: association by data aggregation

Genes (5):
- DRD2 (dopamine receptor D2)
- DRD4 (dopamine receptor D4)
- DRD3 (dopamine receptor D3)
- HTR2A (5-hydroxytryptamine receptor 2A)
- CYP2D6 (cytochrome P450 family 2 subfamily D member 6 (gene/pseudogene))

Gene list: DROPERIDOL
An organofluorine compound that is haloperidol in which the hydroxy group has been eliminated with the introduction of a double bond in the piperidine ring, and the 4-chlorophenyl group has been replaced by a benzimidazol-2-on-1-yl group. It is used in the management of chemotherapy-induced nausea and vomiting, and in conjunction with an opioid analgesic such as fentanyl to maintain the patient in a calm state of neuroleptanalgesia with indifference to surroundings but still able to cooperate with the surgeon. (Chemical Entities of Biological Interest Ontology, CHEBI_4717)
Link: https://dgidb.org/results?searchType=drug&searchTerms=DROPERIDOL
